Organism: Rattus norvegicus
Source: miEAA, GO Annotations indirect mature

microRNAs (1):
- rno-miR-34a-5p

microRNA set: long-chain fatty acid-CoA ligase activity (GO:0004467)
